3-Aminodihydro-2(3H)-furanone
Homo sapiens, DSigDB

Evidence: text mining of abstracts

Genes named with it (1):
- LIPE (lipase E, hormone sensitive type): PMID 24388452, 20858550, 21434644, 24867954, 20669009, 24185854
